Organism: Homo sapiens
Source: DSigDB
Evidence: PubChem bioassay activity

Targets (2):
- TDP1 (tyrosyl-DNA phosphodiesterase 1): Potency 2.1136 uM; Potency 2.3715 uM
- AR (androgen receptor): Potency 16.9301 uM; Ratio Potency (uM) 18.2807 uM

Compound: Telithromycin
